# lactate metabolic process

Organism: Canis lupus familiaris
Source: Gene Ontology annotations
Aspect: biological process
Evidence codes: IEA electronic annotation

The chemical reactions and pathways involving lactate, the anion of lactic acid.

Genes annotated directly: involved in, IEA (20):
A0A8I3N502, A0A8I3Q8U0, A0A8I3NTQ0, A0A8I3RTH1, UEVLD, LDHAL6B, A0A8I3NG07, A0A8I3S1C9, LOC100684709, A0A8I3PX09, LDHB, A0A8I3N021, LOC490690, A0A8I3PQX3, LDHC, A0A8I3NU98, LOC609911, A0A8I3S5T9, A0A8I3P7U6, A0A8I3NLM8

Further genes annotated to more specific terms (1):
- LDHD (lactate dehydrogenase D)

Identifier: GO:0006089
Synonyms: 2-hydroxypropanoate metabolic process; 2-hydroxypropanoate metabolism; alpha-hydroxypropionate metabolic process; alpha-hydroxypropionate metabolism; lactate metabolism
Parent terms: is a monocarboxylic acid metabolic process
Child terms with annotated genes: pyruvate fermentation to lactate (15); lactate catabolic process (1)
